Gene list: p40phox
Species: Homo sapiens
Database: Harmonizome dataset GeneRIF Biological Term Annotations
Set type: biological term
Association: gene-biological term associations from literature-supported statements describing functions of genes
Measurement: association by literature curation

Genes (11):
- FCGR2A (Fc gamma receptor IIa)
- NCF1 (neutrophil cytosolic factor 1)
- NCF2 (neutrophil cytosolic factor 2)
- ITGB2 (integrin subunit beta 2)
- CYBA (cytochrome b-245 alpha chain)
- CYBB (cytochrome b-245 beta chain)
- PIK3C3 (phosphatidylinositol 3-kinase catalytic subunit type 3)
- NOX1 (NADPH oxidase 1)
- NCF4 (neutrophil cytosolic factor 4)
- SPI1 (Spi-1 proto-oncogene)
- NCF1C (neutrophil cytosolic factor 1C (pseudogene))
